Dentatorubral-Pallidoluysian Atrophy
Homo sapiens, Harmonizome dataset DisGeNET Gene-Disease Associations

A spinocerebellar degeneration that has_material_basis_in expansion of CAG triplet repeats (glutamine) encoding a polyglutamine tract in the atrophin-1 protein. (Human Disease Ontology, DOID_0060162)

Link: https://www.disgenet.org/browser/0/1/0/C0751781
Set type: disease
Association: gene-disease associations curated from genetic association studies
Measurement: genetic association by data aggregation from genome-wide association and other genetic association studies

Genes (88):
AR, NAGLU, ALB, CLN6, TNF, EPM2A, VWF, HTT, CDKN2A, MPO, LCN2, ATXN7, SLCO6A1, MAPK3, NES, GORASP1, ATXN2, FXN, CRP, PPP2R2B, SYT1, PLEKHG4, ITPR1, TNFRSF8, SERPINE1,
BEAN1, WNK1, TAF4, PRDM8, JPH3, TLR4, FUS, CERS1, CD99, EDN1, NHLRC1, LY6E, GOSR2, KCNC1, POU5F1, HMOX1, XIAP, GAPDH, TBC1D24, SACS, BCL2, NBR1, SERPINI1, IL6, RIPK2,
TK2, ATXN10, FABP1, TSC1, HAVCR1, SUMO1, SCN7A, FGF14, RELA, CACNA1A, IL18, LMNB2, TYR, PRNP, PRKCG, CASP3, SPTBN2, TWNK, NEU1, CREBBP, ADM, PTHLH, ATN1, HIF1A, EZH2,
CST3, RANGAP1, ATXN3, TBP, GSTK1, AFG3L2, CHD2, NBAS, SNCA, PDYN, DDI2, ADORA1, ATXN1
